Organism: Macaca mulatta
Source: Gene Ontology annotations
Aspect: cellular component
Evidence codes: IEA electronic annotation

Genes annotated directly: part of, IEA (5):
NCLN TMEM147 CCDC47 TMCO1 LOC714226

GO term: multi-pass translocon complex
A protein complex that mediates the insertion of multi-pass transmembrane proteins into endoplasmic reticulum (ER) membrane. Substrates enter via the lateral gate of the Sec61 translocon. The complex comprises the GEL subcomplex (composed of RAB5IF/OPTI and TMCO1), the BOS subcomplex (composed of NCLN/Nicalin, NOMO and TMEM147) and the PAT subcomplex (composed of WDR83OS/Asterix and CCDC47).
Identifier: GO:0160064
Synonyms: MPT complex
Parent terms: is a ER membrane insertion complex
